Organism: Mus musculus
Source: Enrichr library Allen Brain Atlas
Set type: genes expressed above or below the brain average in a brain structure
Resource: http://www.brain-map.org/

Up-regulated or higher (301):
Rnf128 Mrps18c Ift122 Kcng4 Gins4 Eif5a2 Hao1 Sftpc Tmigd1 C1ORF233 Grap Cdr2 Tmem207 Ndufab1 Nkrf Syt15 Tcp11l1 Wdr41 Phip Rhbdd3 Dbx1 Retsat Tab3 Ddt Cthrc1
Mrpl47 Cdv3 Igsf10 Plxna3 Lipm Kcnh6 Fkbp11 Pde12 Anxa2 Reg3a Stk31 Tmem86b Tff3 Tigd3 Mak16 Ap1g2 Trim72 Pgghg Stk32a Gem Crygs Atg2a Ms4a5 Crygn Cdx4
Cyp39a1 Hepacam2 Stat2 Tsfm Apoa2 Atp8b1 Sdr39u1 Adamtsl5 Echs1 Scamp1 Agpat3 Tufm S100b Dach2 Rinl Dmp1 Tmem43 Upf2 Dtx3l Gsdme Zcrb1 Tmem80 Slc35f2 Atp5pf Ca1
Gulp1 Sgpp2 Rab33b Pglyrp2 Yars1 Hibch Gjb1 Cyb5d1 Fmo3 Tns1 Prrt4 Hmg20b Tas1r1 Det1 Acoxl Nudt5 Mto1 Yars2 Lrrc61 Batf Surf2 Orai1 Hexd Tmem87a Plg
Slc29a2 Tmem62 Serpine1 Rnaseh2a C19ORF81 Carhsp1 Fancm Gxylt1 Pstk Rab8a C14ORF80 Mrap2 Ublcp1 P2rx6 Sv2c Dnai7 Rp1 Iars2 Tcirg1 Bbx Il13ra2 Liph Galk1 Raver1 Eral1
Fanca Icam4 Slc4a9 Mrpl18 Bfsp2 Gsr Thrsp Rnd3 ZNF169 Agmat Cda Bcl2l13 Abraxas2 Ap3s2 Tonsl Nif3l1 Gfra4 Cidea Arhgap9 Mrm3 Ppl Fyttd1 Upp2 Anxa4 Hpn
TPD52L3 Timm10 Rtn2 Esrrg Nol9 Lrrc14b Ly6g6d Spp1 Gstm3 Plekha8 Casp14 Gsdmd Pgm3 Itpr3 Slc45a3 P2rx5 Erich1 Glrx3 Entpd3 Abca1 Pram1 Elovl1 Gfus C16ORF54 Ufsp2
Gpsm3 Topbp1 Chodl Blmh Pip Ccr3 Dbh Emilin2 Dis3l Usp8 Glra4 Skp2 Cdca7 Itpripl1 Siah3 Lrrc69 ZNF449 Col14a1 C18ORF8 Flt4 Cdcp2 Med31 Arhgap15 Ttbk2 Esyt1
Klhl24 Zfand2a Krt16 Itgb5 P2ry2 Akap14 Lyzl4 Gja3 Bpifb1 Tnfsf14 H1f3 Lrrc27 Fes Zfp654 Washc3 Gabrp Nhlrc1 Ostf1 Dtd1 Nipbl Fhdc1 Polr3g Kcnj1 Or51i1 Kcnj14
Tubb4a Kctd21 Prr5l Plin5 Mnx1 Nbas Apeh Rel Armcx6 Rdh14 Kdm2b Enpp6 Cast Gpr180 Rpa2 Trim7 Tcf15 Clpb Rassf4 ZNF420 Senp5 Fkbp7 Rassf6 Ttc23l Klk7
Evpl TAS2R60 Gga3 Shisal2b Eef1akmt2 Slc6a2 Spdya Grhpr Helq Ermp1 Pif1 Fstl1 Dipk1a C3ORF30 Hsd17b2 Kcnq4 Nfkbib Adamts14 Xk Rassf10 Klf1 Tnni3 Crebl2 Mkrn2 Slc18a3
Ttc9c Or4b1 Wee2 Anln Exoc2 Ninj1 Lrba S100a16 Spaca3 Pmp22 Chpf Gdap2 Uts2 C9orf72 Paqr8 Itpkb Rraga Tmem120a Kif12 Insl6 Asf1b Gpr157 Tmprss12 Pld1 Pex14
Erc1

Down-regulated or lower (300):
Aass, Abhd15, Acmsd, Acss1, Adamts20, Adamtsl1, Adh4, Adra2b, Adsl, Ahctf1, Aif1, Ajap1, Alas2, Alg3, Ankra2, Ap1s3, Aqp2, Arglu1, Arhgap42, Arid5a, Arl13a, Arl4a, Armc10, Arx, Astn1,
Atf5, Atxn7l1, Bahcc1, Bmp2, Bpifa3, Bpifb3, Bsx, Btg2, C14ORF180, C17ORF104, C1ORF95, C1QTNF9B, C4ORF47, C8ORF76, Ca8, Cacna1g, Calb1, Camk2a, Ccdc63, Ccl24, Ccnd2, Ccr8, Cebpa, Cenpp, Cnfn,
Cnot8, Cntnap3, Col25a1, Col9a3, Coq4, Cpsf7, Cradd, Crhr2, Cstf3, Ctdspl, Cxadr, Cxcl10, Cxcl14, Cxcr1, Cybb, Cyld, Cyp17a1, Cyp1a1, CYP3A7, Dagla, Dcaf12l2, DEFB116, Dhtkd1, Dlk2, Dnai3,
Dntt, Dpy19l3, Drd1, Dsc3, Dusp6, E2f2, E2f5, Efna2, Egr3, En2, Ephx3, Epor, Ercc6l, Ext2, Fam110d, Fancl, Fer1l5, Fkbp10, Fmn1, Foxg1, Foxj2, Frmd6, Fshr, Fzd3, Gabrg3,
Gbx1, Gins2, Glce, Gldc, Gnb4, Gpa33, Gpr146, Gpr19, Gpr20, Gpr33, Gpr35, Grem2, Gria1, Grik5, Grtp1, Gtf2a1, Gzma, H2ac15, Hes1, Hic1, Hmgb4, Hoxa6, Hpcal4, Hps1, Hspa1l,
Igfbp1, Igsf8, Irf5, Itga1, Itga11, Itln1, Itm2c, Iyd, Kat2a, Kcnf1, Kcng3, Kcnk7, Kdm6a, KIAA2022, KIF4A, Kl, Klf4, Kmo, Krtcap3, L3mbtl3, Lama4, Lamp3, Lhx2, Lims2, Lipn,
Lman1l, Lmtk3, LOC100652824, LOC102288414, Lpcat3, Lrrc38, Man1c1, Map3k15, Marchf4, Marveld1, Meig1, Mfge8, Mki67, Mmd, Mpzl1, MRGPRX4, Msx1, Mtnr1b, Myo1h, Myod1, Nalcn, Nat8b-ps, Ncoa5, Ndst1, Nfkbil1,
Nfya, Nlgn3, Nos3, Npas2, Nr2f2, Nr3c1, Nsmce4a, Odad4, Opn3, Opn4, Or10j5, OR1I1, Or2b11, Or4k2, OR5J2, Or6a2, Osgep, Osmr, Osr2, Otud6a, P2ry6, Pate2, Pcdha10, Pcdha11, Pcdha6,
Pcdhga10, Pcdhga11, Pcdhga12, Pcdhga4, Pcdhga8, Pcdhgb6, Pcdhgc3, Pcsk4, Pde7b, Pdlim5, Pdx1, Pheta2, Pkhd1l1, Plk5, Polq, Ppp1r16a, Prelid2, Prex2, Prg2, Prrg3, Psd2, Psme1, Ptcra, Ptx4, Pum2,
Rasal3, Rbm39, Rbm44, Rc3h1, Rcn1, Reln, Rhbg, Rhcg, Rs1, Rtn4rl1, Runx3, Samd5, Sbf2, Sec61a1, Sec63, Selenon, Sergef, Serp2, Sap130, Shisa2, Sipa1l1, Slc10a1, Slc12a1, Slc16a7, Slc1a3,
Slc36a2, Slc46a2, Slmap, Smagp, Smpd3, Smtnl2, Snai2, Snx33, Sp4, Spam1, Spata25, Spmap2l, Srsf11, St14, Suclg2, Susd5, Syt16, Tac1, Taf12, Tdo2, Terb1, Ticam1, Tmem114, Tmem245, Tmem47,
Tmem91, Tnrc18, Tnrc6c, Traip, Trat1, Trem1, Trpm1, Trpc7, TTC30A, Tub, Twist2, Txndc2, Uggt2, Unc5d, Unk, Wt1, Zbtb37, Zc3h6, Zfp488, Zfp551, Zfp57, Zfp667, Zfp865, ZNF7, ZNF778

Set: intermediate stratum of r3BL
